aortic valve disease 2
Caenorhabditis elegans, Alliance of Genome Resources disease annotations

A bicuspid aortic valve disease that has material basis in heterozygous mutation in the SMAD6 gene on chromosome 15q22.

Identifier: DOID:0080334
Synonyms: AOVD2; bicommissural aortic valve
Parent terms: is a autosomal dominant disease; is a bicuspid aortic valve disease
Evidence codes: IEA electronic annotation

Associated genes (9):
- mua-6 (Intermediate filament protein ifa-2): marker via orthology, IEA based on LMNA (Hsa)
- ifb-2 (Intermediate filament protein ifb-2): marker via orthology, IEA based on LMNA (Hsa)
- ceh-28 (Homeobox protein ceh-28): implicated via orthology, IEA based on NKX2-5 (Hsa)
- ifa-3 (Intermediate filament protein ifa-3): marker via orthology, IEA based on LMNA (Hsa)
- zmp-5 (Peptidase metallopeptidase domain-containing protein): marker via orthology, IEA based on MMP2 (Hsa)
- lmn-1 (Lamin-1): marker via orthology, IEA based on LMNA (Hsa)
- ifa-1 (Intermediate filament protein A;Intermediate filament protein ifa-1): marker via orthology, IEA based on LMNA (Hsa)
- ifc-1 (Intermediate filament protein ifc-1): marker via orthology, IEA based on LMNA (Hsa)
- tag-68 (Mothers against decapentaplegic homolog): implicated via orthology, IEA based on SMAD6 (Hsa)
